Organism: Homo sapiens
Source: Enrichr library Rummagene transcription factors
Set type: gene sets mined from supplementary tables of open-access papers
Resource: https://rummagene.com/

Genes (10):
- GLB1L3 (galactosidase beta 1 like 3)
- NCAPD3 (non-SMC condensin II complex subunit D3)
- VPS26B (VPS26 retromer complex component B)
- GLB1L2 (galactosidase beta 1 like 2)
- THYN1 (thymocyte nuclear protein 1)
- ACAD8 (acyl-CoA dehydrogenase family member 8)
- JAM3 (junctional adhesion molecule 3)
- B3GAT1 (beta-1,3-glucuronyltransferase 1)
- SPATA19 (spermatogenesis associated 19)
- IGSF9B (immunoglobulin superfamily member 9B)

Gene set: PMC8046804-41467 2021 22478 MOESM11 ESM.xlsx-Del AA-TCGA-Unnamed 3 TEAD1
Study: PMC8046804
